PMC9243239-DataSheet 1.docx-0-ACVR1B ACVR1B
Homo sapiens, Enrichr library Rummagene kinases

Study: PMC9243239
Set type: gene sets mined from supplementary tables of open-access papers
Resource: https://rummagene.com/

Genes (54):
APLNR ATG2A B2M BCOR BRD7 CASP8 CD74 CDK8 CHD4 CTCF CYP2C18 CYP2C19 CYP2C9 DIS3 EPAS1 ERBB4 ETV4 FANCA FAT2 FGF3 FLT3 GATA1 GNAS HLA-DQB1 HLA-DQB2
IFNGR2 INHBA JUN KMT2A MAF MDM2 MPL MUTYH NFE2L1 NQO1 PAK3 PDCD1LG2 PIK3CA POLD1 PTCH1 RAD17 RARA ROS1 SDHAF2 SLC34A2 SMARCC1 SOX2 STAT3 TCF7L2 TMEM127
TP63 UMPS WNT7B YAP1
